Hydroxyethylpromethazine H1-Antihistamine Action
Mus musculus, SMPDB, Enrichment Map gene sets

Identifier: SMP0059710
Note: members projected from human orthologs

Genes (8):
Gnaq, Gnb1, Gng2, Hrh1, Itpr1, Nfkb1, Plcb1, Prkcb
